# ZNF45 (zinc finger protein 45)

Organism: Homo sapiens
Source: ChEA3, GTEx co-expression library
Content: the 300 genes whose expression follows the factor's most closely across GTEx samples

Co-expressed genes (300):
ZNF225, ZNF155, ZNF224, DBR1, ZNF699, ALG11, MED1, MTX3, ZNF180, ZNF221, AASDH, CHAMP1, ZNF322, ZNF619, EXO5, TAF2, ZNF234, ZNF283, ALG10B, KRR1, ZNF134, ZNF625, ZNF84, ZNF845, ZSCAN20,
PRIMPOL, ZBTB6, UTP23, ICE1, FASTKD3, TGS1, PAXIP1-AS2, CYB5R5, CASP8AP2, ZCCHC4, METTL18, SMCR8, MTERF1, SRSF10, CWC22, ZNF557, ZNF773, LCMT2, CDC23, POLR2B, ALG10, ZNF530, POMK, RAD50, ZNF805,
SMG8, ZBTB24, ZNF417, ANAPC1, ZNF813, ZNF28, ALKBH8, TRAPPC11, TGFBRAP1, DDX6, ZNF669, ZNF235, RAB3GAP2, ETAA1, SLC30A6, TRMT61B, HMGN4, ZNF26, ZNF623, PGBD4, ZNF268, ZNF17, BCDIN3D, ZIK1, AIRIM,
QNG1, RIOK2, ZNF674, ZNF852, KTI12, SART3, ZXDA, ZNF383, NOL11, ZNF765, ZNF670-ZNF695, SPTY2D1, SIKE1, DEK, ZNF790, NANP, MTDH, ZNF816, WASHC5, TRPM7, USP34, FAM133B, AP3M1, SLC7A6OS, ZNF79,
ATF1, ZSCAN12, WDR89, ZNF527, POLR1F, KBTBD4, VIRMA, SLX4IP, SEC23IP, PSMD5, RECQL, ZNF501, GTF2H2C, ZNF597, CENPBD1P, POP1, ZNF197, ZNF354C, ZSCAN21, IREB2, NSMAF, TAF1A, MRM2, GLUD1P3, ING3,
SHPRH, TEFM, PALB2, DUSP12, DDX18, YME1L1, LNPEP, LINC00630, KLHL9, ZNF468, NUP37, TAF1, METTL15, ZNF701, CCNJ, THOC2, FBXO22, DHX33, QTRT2, ZNF611, WDCP, BIRC6, TRIM56, STAG1, NKAPP1,
SERPINE3, TIRAP, UBE4A, ZZZ3, GTF3C3, ZNF287, SCAF11, ZSCAN23, EXOSC2, ZNF14, NOC3L, ZC3H7A, MGAT2, ZNF337-AS1, ZNF480, MBTPS2, TNPO3, ZNF284, ZNF264, BAZ1B, BRCC3, ZNF148, PURA, METTL25, ZCCHC9,
DDX46, ZKSCAN3, ABRAXAS2, ZNF81, RBM27, HELQ, AP4E1, ZNF665, API5, SEC14L1P1, ZNF77, CHD9, FCF1, SLC35E2A, PBRM1, SMC1A, DSCC1, ZNF253, EIF2B1, KCTD18, WDR36, ZNF317, LATS1, ZNF550, MFAP1,
GOSR1, ZNF416, SAAL1, SLFN12, RBAK, NPAT, ASCC3, NME6, ZNF850, VPS26C, GNL3L, ZBTB2, DNAJC13, ERCC6L2, FBXO5, MED17, NUP160, ZNF620, TMEM267, RMP64, WASHC2C, MRE11, POLH, BTN2A3P, ERCC8,
ZC3HAV1L, BLOC1S5, USP8, APOOL, XRCC5, COMMD2, ELAC1, RBL1, KIN, METTL16, ZNF573, ASB7, DHX29, PARS2, BTBD7, NUP205, GTPBP10, USP48, HAUS1, FAM156B, RIC1, ZNF66, SRFBP1, ZNF490, FANCB,
EIF2AK4, UTP15, PUS10, TRIM32, ZNF136, GTF2E1, TYW3, SKIC3, UTP14A, ZNF324B, SHQ1, HPS6, GTF2H3, SMARCAD1, ZNF776, NUP54, ZSCAN22, DCAF17, ZCCHC7, SYNCRIP, BOD1L1, NIPA2, ZNF543, ENTPD1-AS1, SMU1,
RPAP3, ZNF740, ZNF491, NRDE2, YTHDF3, EPRS1, TSTD2, YARS2, YY2, XPC, PUS7L, ZNF718, WASHC4, ZNF223, NCOA3, TNPO1, ZNF112, ZNF175, ANKRA2, KRIT1, WRN, THRAP3, SCYL3, ATRX, PIK3R4
